# Adult stem cell, Intestine

Organism: Mus musculus
Source: CellMarker 2.0
Tissue: Intestine
Condition: normal

Marker genes (1):
- Tnfrsf19 (tumor necrosis factor receptor superfamily, member 19): reported as Troy; experiment (PMID 34358453)

Papers: Troy/Tnfrsf19 marks epidermal cells that govern interfollicular epidermal renewal and cornification. Stem cell reports 2021 (PMID 34358453)
